Organism: Homo sapiens
Source: miEAA, miRPathDB GO Biological process mature

microRNAs (9):
hsa-miR-125a-5p, hsa-miR-153-3p, hsa-miR-16-1-3p, hsa-miR-200b-3p, hsa-miR-200c-3p, hsa-miR-205-5p, hsa-miR-29a-3p, hsa-miR-429, hsa-miR-708-5p

microRNA set: positive regulation of pigment cell differentiation
